# PMC12486367-Supplementary_Data2.pdf-217-ZNF852_ZNF852

Organism: Homo sapiens
Source: Harmonizome dataset Rummagene Transcription Factor Associations 2026
Set type: transcription factor
Association: gene-transcription factor associations from automated text-mining of biomedical literature
Measurement: association by text-mining

Genes (59):
CITED1, ANKRD13C, MCRIP1, PAQR7, EPDR1, TMEM140, PRKX, NSUN6, PDZK1IP1, CLOCK, IL1R1, COPS3, PSMD10, OXCT1, COASY, FBXL18, ICAM4, SEC22B, GSTA4, RIN3, SLC25A16, CD300A, ARL3, LRRN3, BCL2L11,
PFN1, ZNF100, TMEM167B, BLCAP, PPIG, ARPP19, BET1L, ERCC6, VAPB, USP6NL, MED30, MAGI1, COA7, SERPINB8, FBXO30, RAB14, RAPGEF6, ZDHHC21, DIP2A, HSD17B10, NOP53, ILRUN, CNTN6, RMDN2, ZNF324B,
LIN7A, TPD52, GFUS, MAPK3, ERI1, EBF2, FNDC3A, NFKBIL1, UFM1

Study: PMC12486367
